# glyceraldehyde oxidoreductase activity

Organism: Macaca mulatta
Source: Gene Ontology annotations
Aspect: molecular function
Evidence codes: IEA electronic annotation

Catalysis of the reaction: A + D-glyceraldehyde + H2O = (R)-glycerate + AH2 + H+.

Genes annotated directly (1):
- AKR1B1 (aldo-keto reductase family 1 member B): enables, IEA

Identifier: GO:0043795
Parent terms: is a oxidoreductase activity, acting on the aldehyde or oxo group of donors
